TBPL1 (TATA-box binding protein like 1)
Homo sapiens, ChEA3, ARCHS4 co-expression library

Content: the 300 genes whose expression follows the factor's most closely across public RNA-seq samples

Co-expressed genes (300):
SUMO2, SPDYC, PIP4P2, NT5C3A, RBX1, OST4, LY6G6F, PAIP2, MORF4L1, H2AZ1, SRP9, TREML1, SUMO1, INPPL1, ACRBP, SCGB1C2, CFAP161, TMEM259, PSMA2, EIF1B, PRKCSH, SKP1, PLXNB2, GANAB, SDF4,
NFE2L1, BET1, UBE2V2, BLTP2, MAP3K7CL, SCGB1C1, GABARAPL2, DNM2, DDX11L9, NAT8B, CLEC1B, PCNP, BEND2, TAOK2, GP6, LSM5, ATP6V1G1, PPBPP2, PDCD10, RGS18, AKT1, CXCR2P1, TUBB1, SLFN14, ZC3H7B,
PF4V1, EIF4E, NDUFA6, SNRPE, PTCRA, PPBP, DPPA3, AQP10, MOGS, MAD2L1, SUPT6H, INTS1, CAVIN2, ACADVL, CDC42BPB, UBE2N, ERGIC1, GTF2A2, SRRM2, TNRC18, PRRC2A, SLC38A10, GRINA, RAB11A, KIF1C,
SH3BGRL2, SMIM5, GRAP2, DDX11L2, EEF1E1, OOSP2, CIC, DPPA3P2, LAMP1, ANAPC2, CAPZA2, STMN1, GTF3C6, GTF2A1L, U2AF2, LSM1, DDX11L10, SF3B6, FRMD3, ELOVL7, RAPGEF1, ENKUR, UPF1, SNRNP70, HNRNPUL1,
PCNX3, ACIN1, EIF4G1, SEC16A, KDM5C, RAN, H2AC6, PSMA3, ERF, MMD, PPP1R9B, MFSD2B, HNRNPUL2-BSCL2, TCEAL8, CABP5, GSTA6P, CENPB, SNRPG, GP9, ANKRD52, NOP9, P4HB, HDLBP, GFI1B, MYO9B,
PSMA4, GP1BA, CD81, CXADR, RGS10, CMTM5, NACC1, LENG8, XK, HNRNPL, NCOR2, DDX11L1, ALOX12, CDK7, NDUFAF4, OSTC, SRP14, PIEZO1, CLUH, TBC1D9B, NUCB1, RRBP1, HMGB1, CHMP4B, CISD2,
HPF1, OOEP, CSNK1D, SYMPK, KMT2D, MPRIP, PKN1, KIF2A, SEPTIN9, TMEM14B, LASP1, RSU1, PRR12, ASF1A, SCRIB, BAG6, MLLT6, MLH3, SBF1, TXNL1, CHD3, PTP4A2P2, LIMS1, PNPLA6, CALM2,
WHAMMP2, GNB2, CHPF2, ATN1, DAPP1, CKS2, ZFAND6, MRPL50, MOB4, CFAP58, FAM120A, SELP, NEURL4, GAK, DGUOK, MRPL42, MYH9, EXOSC3, MFAP3L, GDF9, NOP10, SNRPN, E2F6P4, MAGOHB, SMG5,
RRM2P3, H6PD, AK6, VDAC3, ARHGEF11, POLR3G, CNOT12, CAPNS1, OGFR, RPL23AP7, BCL9L, ZCCHC17, TMEM40, NIBAN2, SKI, ADAM15, NAE1, BEX3, ZNF512B, VBP1, DNAJC5, RAMAC, NDUFA5, CLPTM1, MAP7D1,
ARHGDIA, DVL1, PFKL, SSBP1, ARFGAP1, ACCSL, MRPS18C, ACTN4, HDAC2, CLCN7, SCAF1, PRKAR2B, DLST, SF1, KIF28P, GLYATL1P1, YPEL5, COX7A2L, GET1, CYCS, ATP1A1, PPP1R12C, PDCL3, DPPA5, EHBP1L1,
ITGB3BP, GNG11, RPS6KA4, NELFB, FKBP3, PTPN23, COXFA4, SEC61A1, PTTG1, CRBN, EXOSC8, ARG2, PF4, SBNO2, SSB, MYO1C, TNFRSF1A, ZNF865, FLII, FAXDC2, SNAP23, DLGAP5, TPCN1, ANXA6, TMEM60,
TUBA8, SNRPD1, RNF34, MINK1, STAT6, OR8G5, LSM12, CHMP5, IRAK1, KDM2A, GPR107, EML3, RXRA, CALR, MMADHC, PRKACA, MRPL13, GAA, ACTR10, MAP2K2, DDX11L16, RUFY1, ZMIZ2, VRK1, KHNYN
